Disease: torsion dystonia 1
Species: Rattus norvegicus
Database: Rat Genome Database disease ontology annotations
Description: A generalized dystomia characterized by autosomal dominant inheritance of dystonia usually presenting initially as focal, typically in the limbs, but often generalizes with age that has material basis in heterozygous mutation in the TOR1A gene on chromosome 9q34.
Identifier: DOID:0060730
Synonyms: dystonia musculorum deformans 1; dystonia musculorum deformans type 1; DYT1; early-onset generalized torsion dystonia; Early-Onset Primary Dystonia; Early onset torsion dystonia
Parent terms: is a autosomal dominant disease; is a Dystonia Musculorum Deformans
Evidence codes: ISO sequence orthology; ISS sequence or structural similarity

Genes annotated directly (1):
- Tor1a (torsin family 1, member A): ISO from CTD; ISO from OMIM; ISO from ClinVar PMID:11523564; 1 more
